Organism: Homo sapiens
Source: Enrichr library GeDiPNet 2023
Set type: genes associated with a disease
Resource: http://gedipnet.bicnirrh.res.in/

Genes (29):
HLA-DQB1, EIF2B3, RTN4R, AKT1, CHI3L1, EIF2B4, JPH3, SNCA, SYN2, GBA1, APOL4, PPP2R2B, PSAP, HTR2A, SLC25A13, SNCB, DAOA, EIF2B2, ARSA, C9orf72, COMT, EIF2B1, DISC2, CYP27A1, MTHFR,
DRD3, EIF2B5, PRNP, APOL2

Gene list: Delusions
